Compound: WJH-C19
Species: Homo sapiens
Database: Probes & Drugs

Targets (4):
- RIPK2 (receptor interacting serine/threonine kinase 2): inhibitor; biochemical pActivity 6.0
- RIPK1 (receptor interacting serine/threonine kinase 1): inhibitor; biochemical pActivity 8.24
- RIPK3 (receptor interacting serine/threonine kinase 3): inhibitor; biochemical pActivity 6.0
- PIK3CA (phosphatidylinositol-4,5-bisphosphate 3-kinase catalytic subunit alpha): inhibitor; biochemical pActivity 5.0
